Organism: Mus musculus
Source: miEAA, TransmiR Transcription factors precursor

microRNAs (80):
mmu-mir-101c, mmu-mir-103-1, mmu-mir-12188, mmu-mir-12191, mmu-mir-128-1, mmu-mir-15b, mmu-mir-16-2, mmu-mir-1930, mmu-mir-1945, mmu-mir-1958, mmu-mir-1964, mmu-mir-1982, mmu-mir-3057, mmu-mir-3066, mmu-mir-3077, mmu-mir-3084-1, mmu-mir-30d, mmu-mir-32, mmu-mir-331, mmu-mir-339, mmu-mir-3473g, mmu-mir-3569, mmu-mir-5104b, mmu-mir-5125, mmu-mir-5133,
mmu-mir-5136, mmu-mir-5621, mmu-mir-6236, mmu-mir-6345, mmu-mir-6359, mmu-mir-6418, mmu-mir-6541, mmu-mir-664, mmu-mir-677, mmu-mir-6896, mmu-mir-6900, mmu-mir-6902, mmu-mir-6905, mmu-mir-6907, mmu-mir-6911, mmu-mir-6913, mmu-mir-6927, mmu-mir-6928, mmu-mir-693, mmu-mir-695, mmu-mir-6952, mmu-mir-6966, mmu-mir-6967-1, mmu-mir-6967-2, mmu-mir-697,
mmu-mir-6984, mmu-mir-6998, mmu-mir-7003, mmu-mir-702, mmu-mir-7024, mmu-mir-7026, mmu-mir-7027, mmu-mir-7028, mmu-mir-7036a, mmu-mir-7046, mmu-mir-7052, mmu-mir-7054, mmu-mir-706, mmu-mir-7065, mmu-mir-7068, mmu-mir-7069, mmu-mir-7073, mmu-mir-7075, mmu-mir-7088, mmu-mir-709, mmu-mir-7219, mmu-mir-7237, mmu-mir-7648, mmu-mir-7652, mmu-mir-7658,
mmu-mir-7661, mmu-mir-7674, mmu-mir-7682, mmu-mir-8098, mmu-mir-9769

microRNA set: Kdm6a
